Organism: Gallus gallus
Source: Gene Ontology annotations
Aspect: cellular component
Further genes annotated only to more specific terms: 2296
Evidence codes: ISS sequence or structural similarity

Genes annotated directly (2):
- PQLC2 (PQ loop repeat containing 2): located in, ISS
- RNF152 (ring finger protein 152): located in, ISS

GO term: organelle membrane
A membrane that is one of the two lipid bilayers of an organelle envelope or the outermost membrane of single membrane bound organelle.
Identifier: GO:0031090
Parent terms: is a membrane; part of membrane-bounded organelle
Child terms with annotated genes: endoplasmic reticulum membrane (703); vesicle membrane (629); organelle inner membrane (361); extrinsic component of organelle membrane (13); nuclear membrane (170); mitochondrial membrane (507); Golgi cisterna membrane (49); trans-Golgi network membrane (36); photoreceptor disc membrane (5); bounding membrane of organelle (1242); perinuclear endoplasmic reticulum membrane (2)
